microRNA set: signal sequence binding (GO:0005048)
Species: Homo sapiens
Database: miEAA, GO Annotations indirect mature

microRNAs (159):
hsa-miR-1-3p, hsa-miR-106b-5p, hsa-miR-1226-3p, hsa-miR-1229-3p, hsa-miR-1233-5p, hsa-miR-1249-5p, hsa-miR-1252-5p, hsa-miR-1253, hsa-miR-1275, hsa-miR-128-3p, hsa-miR-132-3p, hsa-miR-1321, hsa-miR-1324, hsa-miR-140-3p, hsa-miR-147a, hsa-miR-149-3p, hsa-miR-15a-5p, hsa-miR-15b-5p, hsa-miR-16-5p, hsa-miR-181a-2-3p, hsa-miR-182-5p, hsa-miR-188-5p, hsa-miR-18a-5p, hsa-miR-18b-5p, hsa-miR-193b-3p,
hsa-miR-194-3p, hsa-miR-195-5p, hsa-miR-19a-3p, hsa-miR-19b-3p, hsa-miR-20b-3p, hsa-miR-214-3p, hsa-miR-224-5p, hsa-miR-2276-5p, hsa-miR-2278, hsa-miR-26b-5p, hsa-miR-30a-5p, hsa-miR-30b-5p, hsa-miR-30c-1-3p, hsa-miR-30c-2-3p, hsa-miR-30c-5p, hsa-miR-30d-5p, hsa-miR-30e-5p, hsa-miR-31-5p, hsa-miR-3120-3p, hsa-miR-3137, hsa-miR-3150b-3p, hsa-miR-3166, hsa-miR-335-5p, hsa-miR-34a-5p, hsa-miR-34c-5p,
hsa-miR-3619-5p, hsa-miR-3665, hsa-miR-3688-5p, hsa-miR-383-3p, hsa-miR-3911, hsa-miR-423-3p, hsa-miR-424-5p, hsa-miR-4251, hsa-miR-4286, hsa-miR-4325, hsa-miR-4436b-3p, hsa-miR-4447, hsa-miR-4468, hsa-miR-4472, hsa-miR-4495, hsa-miR-449a, hsa-miR-449b-5p, hsa-miR-4510, hsa-miR-4524a-5p, hsa-miR-4524b-3p, hsa-miR-4524b-5p, hsa-miR-4525, hsa-miR-4533, hsa-miR-4539, hsa-miR-4632-5p,
hsa-miR-4651, hsa-miR-4665-5p, hsa-miR-4701-5p, hsa-miR-4722-5p, hsa-miR-4723-5p, hsa-miR-4724-5p, hsa-miR-4728-5p, hsa-miR-4735-3p, hsa-miR-4739, hsa-miR-4747-5p, hsa-miR-4756-5p, hsa-miR-4779, hsa-miR-4780, hsa-miR-4784, hsa-miR-484, hsa-miR-497-5p, hsa-miR-5010-5p, hsa-miR-503-5p, hsa-miR-518a-5p, hsa-miR-5196-5p, hsa-miR-527, hsa-miR-532-3p, hsa-miR-541-3p, hsa-miR-5681a, hsa-miR-5698,
hsa-miR-588, hsa-miR-589-5p, hsa-miR-608, hsa-miR-6090, hsa-miR-6127, hsa-miR-6129, hsa-miR-6130, hsa-miR-6133, hsa-miR-615-3p, hsa-miR-6165, hsa-miR-623, hsa-miR-625-5p, hsa-miR-644a, hsa-miR-646, hsa-miR-6501-3p, hsa-miR-651-3p, hsa-miR-654-5p, hsa-miR-656-5p, hsa-miR-6731-5p, hsa-miR-6735-5p, hsa-miR-6748-5p, hsa-miR-6750-5p, hsa-miR-6756-5p, hsa-miR-6766-5p, hsa-miR-6769a-5p,
hsa-miR-6769b-5p, hsa-miR-6770-5p, hsa-miR-6778-5p, hsa-miR-6780b-3p, hsa-miR-6782-5p, hsa-miR-6785-5p, hsa-miR-6788-5p, hsa-miR-6797-5p, hsa-miR-6802-3p, hsa-miR-6809-5p, hsa-miR-6815-5p, hsa-miR-6822-5p, hsa-miR-6825-5p, hsa-miR-6838-5p, hsa-miR-6865-5p, hsa-miR-6866-3p, hsa-miR-6870-5p, hsa-miR-6878-5p, hsa-miR-6879-5p, hsa-miR-6883-5p, hsa-miR-7106-5p, hsa-miR-7111-5p, hsa-miR-7158-3p, hsa-miR-744-5p, hsa-miR-761,
hsa-miR-765, hsa-miR-7703, hsa-miR-7843-5p, hsa-miR-8085, hsa-miR-877-3p, hsa-miR-922, hsa-miR-92a-2-5p, hsa-miR-92a-3p, hsa-miR-99a-5p
